# Costamere

Organism: Homo sapiens
Source: Enrichr library Jensen COMPARTMENTS
Set type: proteins located in a subcellular compartment
Resource: http://compartments.jensenlab.org/

Genes (18):
- SMPX (small muscle protein X-linked)
- ILK (integrin linked kinase)
- SYNM (synemin)
- PGM5 (phosphoglucomutase 5)
- HOMER1 (homer scaffold protein 1)
- FXR1 (FMR1 autosomal homolog 1)
- PLEC (plectin)
- SDC4 (syndecan 4)
- ANK3 (ankyrin 3)
- DMD (dystrophin)
- AHNAK2 (AHNAK nucleoprotein 2)
- ANK2 (ankyrin 2)
- VCL (vinculin)
- SVIL (supervillin)
- AHNAK (AHNAK nucleoprotein)
- DAG1 (dystroglycan 1)
- KRT8 (keratin 8)
- KRT19 (keratin 19)
